CCDC102B
Homo sapiens, Enrichr library BioPlex 2017

Set type: proteins that physically interact with the named protein or belong to its complex
Resource: http://bioplex.hms.harvard.edu/

Genes (44):
TARS1 SAMD1 SRP54 GOPC TRAPPC3 TJP1 PSMD6 CGN RARS1 UACA TAB2 DCTN6 FGD6 TRAPPC6B GULP1 PDCD2L UBXN1 ARFGAP3 TARS3 EDC3 SPRTN CDK1 ARRB2 STAG2 RAD21
TRAPPC10 SEH1L RGP1 SASS6 FBXO7 HDLBP SH2B1 NFRKB USF2 TAB1 SNX1 XBP1 ZNF622 SNX5 C2CD5 TRAPPC4 SNX6 DCP1B MAP3K7
